Organism: Rattus norvegicus
Source: miEAA, GO Annotations indirect mature

microRNAs (1):
- rno-miR-30e-5p

microRNA set: regulation of circadian sleep/wake cycle, sleep (GO:0045187)
